Organism: Homo sapiens
Source: Harmonizome dataset Pathway Commons Protein-Protein Interactions
Set type: interacting protein
Association: protein-protein associations from low-throughput or high-throughput protein-protein interaction data
Measurement: association by data aggregation

Genes (11):
CCL4, CCR1, CCR3, CCR4, CCR5, CEBPB, CXCR5, GRK6, IDE, SRGN, TGFB1

Gene list: CCL3
chemokine (C-C motif) ligand 3. This locus represents a small inducible cytokine. The encoded protein, also known as macrophage inflammatory protein 1 alpha, plays a role in inflammatory responses through binding to the receptors CCR1, CCR4 and CCR5. Polymorphisms at this locus may be associated with both resistance and susceptibility to infection by human immunodeficiency virus type 1.[provided by RefSeq, Sep 2010] (NCBI Entrez Gene Database, 6348)
Link: http://www.ncbi.nlm.nih.gov/gene/6348
